microRNA set: smooth endoplasmic reticulum membrane (GO:0030868)
Species: Homo sapiens
Database: miEAA, GO Annotations indirect mature

microRNAs (59):
hsa-miR-1225-3p, hsa-miR-1233-3p, hsa-miR-15a-5p, hsa-miR-15b-5p, hsa-miR-16-5p, hsa-miR-186-5p, hsa-miR-1913, hsa-miR-193b-5p, hsa-miR-195-5p, hsa-miR-1976, hsa-miR-210-5p, hsa-miR-26b-5p, hsa-miR-30b-5p, hsa-miR-3133, hsa-miR-3170, hsa-miR-324-3p, hsa-miR-335-5p, hsa-miR-3658, hsa-miR-4313, hsa-miR-4520-2-3p, hsa-miR-4529-3p, hsa-miR-4535, hsa-miR-4663, hsa-miR-4722-3p, hsa-miR-4729,
hsa-miR-4731-5p, hsa-miR-4776-5p, hsa-miR-483-3p, hsa-miR-492, hsa-miR-500a-5p, hsa-miR-501-5p, hsa-miR-5089-5p, hsa-miR-511-5p, hsa-miR-512-3p, hsa-miR-5589-5p, hsa-miR-5696, hsa-miR-619-5p, hsa-miR-628-5p, hsa-miR-6506-5p, hsa-miR-651-3p, hsa-miR-6511b-5p, hsa-miR-668-3p, hsa-miR-6727-3p, hsa-miR-6747-3p, hsa-miR-6752-3p, hsa-miR-6758-3p, hsa-miR-6769a-3p, hsa-miR-6801-3p, hsa-miR-6810-3p, hsa-miR-6811-5p,
hsa-miR-6830-3p, hsa-miR-6846-3p, hsa-miR-6855-5p, hsa-miR-711, hsa-miR-7155-5p, hsa-miR-7160-5p, hsa-miR-7850-5p, hsa-miR-8077, hsa-miR-9-5p
